Organism: Homo sapiens
Source: ChIP-Atlas target genes
Method: ChIP-seq peaks within 1 kb of the transcription start site, averaged over public experiments; at most 1,000 genes are listed

Genes ranked by mean peak score (59):
ESCO2 SLC7A8 ZNF548 N4BP2 H4C2 NDUFAB1 OPLAH ACTL10 ZSCAN31 STRIP1 SEC24C TSLIG1 RBBP4 CLPX UTP11 NPAS4 WDR74 USP17L5 USP17L30 USP17L29 USP17L28 USP17L27 USP17L26 USP17L25 USP17L24
SUMO3 ATP5F1E MTRNR2L2 H4C15 H4C14 UBE3C NFATC3 DHX40 TM2D2 ADAM9 GAGE2C GAGE2B GAGE2A ARHGAP29 HTR5A H4C8 LSM10 VPS29 RAD9B PIM1 ZCCHC7 TAL1 TYW2 DNAJB4 LZTR1
RRP1B HSF2BP LEPROTL1 RNF130 TOP3B H4C11 THAP7 SFT2D2 DPY19L4

Factor: ZBTB34 (zinc finger and BTB domain containing 34)
